Organism: Homo sapiens
Source: DisGeNET, all sources
Class: Congenital Abnormality

Score 0.3 or more (2):
- CHRNA7 (cholinergic receptor nicotinic alpha 7 subunit)
- PCSK5 (proprotein convertase subtilisin/kexin type 5)

Score 0.1 to 0.3 (217):
LRP1, ACTG2, AEBP1, AGA, ARSB, ARVCF, ATP7A, ATRX, BRCA1, BRCA2, C1S, CDH11, CHRNG, COL1A1, COL2A1, COL3A1, COL5A1, COL5A2, COMT, NKX2-5, DNMT3A, DNMT3B, SLC26A2, DVL1, DVL3,
EFNB1, MEGF8, ELN, ERCC2, ERCC3, ERCC4, EZH2, FANCA, FANCC, FANCD2, FANCE, FANCB, FANCF, FANCG, FBN1, GPC4, FGD1, FGFR2, FOXE3, FLNA, MTOR, FZD2, GATA6, GJA1, GPC3,
GLI3, GLRA1, GLRB, GNAO1, GP1BB, GTF2E2, GTF2I, GUSB, HELLS, HSPG2, IDS, IDUA, INSR, IRF6, ISL1, KCNA1, KCNH1, KCNJ8, LBR, LFNG, LIMK1, LRP2, SMAD3, MSX1, MYH3,
MYH11, MYLK, NEUROD2, NFIX, NOTCH2, NOTCH3, ROR2, OCRL, PLAGL1, POU1F1, PPP2CA, PROP1, MASP1, PTCH1, NECTIN1, ALDH18A1, RAC1, RAD51, RAD51C, RFC2, RREB1, SALL1, SCN2A, SKI, SLC5A5,
CDKL5, STXBP1, TBX1, TG, THRA, THRB, TPO, TRHR, TSHB, TSHR, HIRA, UFD1, CLIP2, WNT5A, XRCC2, RNF113A, PAX8, LHX3, TRRAP, LTBP4, IKBKG, CASK, TP63, EED, HESX1,
BAZ1B, PIGQ, SLC6A5, TRIP11, ADAMTS2, GTF2IRD1, SEC24C, SEMA3E, HDAC4, ZBTB24, MED12, ABCC9, GPC6, GPHN, MAD2L2, FBLN5, AGPAT2, COLEC10, DLL3, MAPRE2, PNKP, SPECC1L, ADNP, GRIP1, TGDS,
ATP6V0A2, LMOD1, SETBP1, AUTS2, PHGDH, BSCL2, TBL2, UBE2T, SLC25A24, DUOX2, NSDHL, GMNN, PIGP, MBTPS2, RAB23, RIN2, TMEM70, FANCL, RFWD3, FANCI, CHD7, PACS1, HYMAI, ARID1B, FANCM,
ELMO2, NXN, PORCN, BCL11B, COLEC11, FTO, GNPTAB, PALB2, SLC25A22, SNIP1, FRAS1, SLC2A10, TRIM8, CDCA7, BRIP1, ANTXR1, TRAF7, SLX4, HES7, ATAD1, SHANK3, LHX4, PIGS, CHST14, TWIST2,
RIPPLY2, MPLKIP, B3GLCT, MESP2, CCBE1, CLDN19, SIK1, ARX, TUBB, JMJD1C, NALCN, SH3PXD2B, FREM2, KIF7, IYD, GTF2H5, DUOXA2

Score below 0.1, mostly text-mined (16):
- CDKN1C (cyclin dependent kinase inhibitor 1C)
- AFP (alpha fetoprotein)
- IGF2 (insulin like growth factor 2)
- LIF (LIF interleukin 6 family cytokine)
- OSM (oncostatin M)
- TGM1 (transglutaminase 1)
- NPIPA1 (nuclear pore complex interacting protein family member A1)
- GDF11 (growth differentiation factor 11)
- CAPN9 (calpain 9)
- PLA2G15 (phospholipase A2 group XV)
- ACSS2 (acyl-CoA synthetase short chain family member 2)
- ACCS (1-aminocyclopropane-1-carboxylate synthase homolog (inactive))
- SLC32A1 (solute carrier family 32 member 1)
- NPIPA2 (nuclear pore complex interacting protein family member A2)
- IH (Hemihypertrophy)
- H19-ICR

Disease: Congenital exomphalos
UMLS: C1306503
